# Brain Neoplasms

Organism: Homo sapiens
Source: miEAA, MNDR precursor

microRNAs (12):
hsa-mir-1184-1, hsa-mir-124-2, hsa-mir-124-3, hsa-mir-151a, hsa-mir-1972-1, hsa-mir-203a, hsa-mir-371a, hsa-mir-451a, hsa-mir-486-1, hsa-mir-509-1, hsa-mir-663a, hsa-mir-664a
